Organism: Homo sapiens
Source: Enrichr library Rare Diseases GeneRIF ARCHS4 Predictions
Set type: genes associated with a disease
Resource: https://www.ncbi.nlm.nih.gov/gene/about-generif

Genes (200):
AC013264.1, ACSL1, ADAM8, ADCY7, ADGRE2, ADGRE5, ADORA2A, AKNA, ALOX5, AOAH, AP5B1, APBB1IP, APOBR, AQP9, ARAP1, ARHGAP25, ARHGAP27, ARHGAP30, ARHGAP4, ARHGAP45, ARHGAP9, ARHGEF1, ARRB2, BCL3, C5AR1,
CCDC88B, CCR1, CD37, CD48, CD53, CD79A, CDC42SE1, CFP, CLEC4E, CLEC7A, CORO1A, CSF2RB, CSK, CTSS, CYTH1, CYTH4, DENND1C, DOCK2, DOCK8, DOK3, DPEP2, EFHD2, EHD1, ELF4, EVI2B,
FCGR2B, FGD2, FGD3, FGR, FMNL1, FNBP1, FPR1, FPR2, GBP2, GMIP, GPR132, GPSM3, GRK2, HCK, HCLS1, HELZ2, HLA-A, HLA-B, HLA-DRB1, HLA-E, HVCN1, ICAM3, IKZF1, IL10RA, IL16,
IL17RA, IL21R, IL4R, IL6R, IRF1, IRF5, IRF7, ISG20, ITGAX, KIAA0040, LAPTM5, LCP1, LCP2, LGALS9, LILRA6, LILRB1, LILRB2, LILRB3, LIMD2, LITAF, LRRC25, LSP1, LYN, MAP4K1, MNDA,
MOB3A, MPEG1, MX2, MYO1F, MYO1G, MYO9B, NADK, NAMPT, NBEAL2, NCF1, NCF1B, NCF1C, NCF2, NCF4, NCKAP1L, NFAM1, NFKB1, NFKB2, NFKBIE, NINJ1, NLRC5, NOD2, OAS2, OSCAR, P2RY13,
PARP14, PARVG, PELI1, PIK3AP1, PIK3CD, PIK3R5, PILRA, PLCB2, PLEK, PLEKHO1, PPP1R18, PRKCD, PSD4, PSTPIP1, PTAFR, PTK2B, PTPN6, PTPRC, RAC2, RASAL3, RASSF2, RASSF5, RCSD1, RELB, RHOG,
RIN3, RIPOR2, RNF149, RNF19B, RPS6KA1, RUNX3, SASH3, SELPLG, SIGLEC9, SIPA1, SLAMF1, SLC15A3, SLC43A2, SMAP2, SP110, SP140, SPI1, SSH2, STAT6, STK4, STX11, STXBP2, SYK, TAGAP, TAP1,
TCIRG1, TFEB, THEMIS2, TLR1, TLR2, TLR6, TLR8, TNFAIP2, TNFAIP8, TNFRSF14, TNFRSF1B, TNIP1, TRAF1, TREML2, TRIM22, TRIM25, UNC93B1, VASP, VAV1, VNN2, VSIR, WAS, WIPF1, ZC3H12A, ZDHHC18

Gene list: X-linked agammaglobulinemia
